Organism: Mus musculus
Source: Alliance of Genome Resources curated wild-type expression
Aspect: anatomical structure

Genes expressed here (2):
- Slc29a4 (solute carrier family 29 (nucleoside transporters), member 4): (TS28, immunohistochemistry) PMID:17408864
- Slc6a4 (solute carrier family 6 (neurotransmitter transporter, serotonin), member 4): (TS28, RNA in situ) PMID:25071457

Structure: raphe obscurus nucleus
Identifier: EMAPA:37730
Parent terms: is a brainstem nucleus
